Organism: Homo sapiens
Source: Alliance of Genome Resources disease annotations
Evidence codes: IAGP association of genotype and phenotype

Associated genes (1):
- PRODH2 (proline dehydrogenase 2): implicated, IAGP

Disease: hydroxyprolinemia
An amino acid metabolic disorder that is characterized by elevated hydroxyproline levels, caused by a deficiency of the hydroxyproline oxidase enzyme resulting in deficient degradation of hydroxyproline, and that has material basis in homozygous or compound heterozygous mutation in the proline dehydrogenase-2 (PRODH2) gene on chromosome 19q13.
Identifier: DOID:0051100
Synonyms: 4-Hydroxy-L-Proline Oxidase Deficiency
Parent terms: is a autosomal recessive disease; is a amino acid metabolic disorder
